Organism: Danio rerio
Source: FishEnrichr library GO Biological Process GeneRIF Predicted zscore
Set type: genes predicted for the term from their co-expression with genes already linked to it

Genes (25):
- vamp2 (vesicle-associated membrane protein 2)
- stmn4 (stathmin-like 4)
- lmx1bb (LIM homeobox transcription factor 1, beta b)
- cdc42 (cell division cycle 42)
- appa (amyloid beta precursor protein a)
- atp6v0cb (ATPase H+ transporting V0 subunit cb)
- isl1a (ISL LIM homeobox 1a)
- elavl4 (ELAV like RNA binding protein 4)
- hsp90aa1.2 (heat shock protein 90 alpha family class A member 1, tandem duplicate 2)
- slc5a12 (solute carrier family 5 member 12)
- clstn1 (calsyntenin 1)
- ebf3a (EBF transcription factor 3a)
- maptb (microtubule-associated protein tau b)
- tcf7l2 (transcription factor 7 like 2)
- lhx4 (LIM homeobox 4)
- fez1 (fasciculation and elongation protein zeta 1 (zygin I))
- lrp2a (low density lipoprotein receptor-related protein 2a)
- fabp7a (fatty acid binding protein 7, brain, a)
- opn4.1 (opsin 4.1)
- zbtb33 (zinc finger and BTB domain containing 33)
- elocb (elongin C paralog b)
- id4 (inhibitor of DNA binding 4)
- ldb2a (LIM domain binding 2a)
- vsx1 (visual system homeobox 1 homolog, chx10-like)
- rac3b (Rac family small GTPase 3b)

Gene list: trigeminal ganglion development (GO:0061551)
